Gene set: Angiography
Species: Homo sapiens
Database: Enrichr library PhenGenI Association 2021
Set type: genes mapped to variants associated with a trait
Resource: https://www.ncbi.nlm.nih.gov/gap/phegeni

Genes (36):
CPS1, RNA5SP215, MIR4318, TMEM182, MIR4293, RNA5SP301, POM121L3P, JMY, RNF19A, RPS25P4, COX6A1P3, TRPM3, PALLD, TPMTP1, SMAD2, MIR3688-2, CTNNBL1, RPS3AP9, LINC00907, BHMT, RPS14P7, SMARCA2, ANKRD2, OPCML, AHCYP3,
PIK3C3, MCUB, FLJ33581, RPL12P40, NFIL3, PTPRG-AS1, COL4A2, SLC4A1APP2, PAICSP2, DCP1A, MYT1L
